# C6H12O6 (HMDB00516)

Organism: Homo sapiens
Source: Enrichr library HMDB Metabolites
Set type: enzymes and proteins linked to a metabolite
Resource: http://www.hmdb.ca/downloads

Genes (13):
HK1 GCKR MGAM LCT HK3 GALM HK2 GLB1 LOC130589 GCK GBA3 H6PD GBA1
